# calcium,diacylglycerol-dependent serine/threonine kinase activity

Organism: Rattus norvegicus
Source: Gene Ontology annotations
Aspect: molecular function
Evidence codes: IDA direct assay; IEA electronic annotation; ISO sequence orthology

Calcium-dependent catalysis of the reaction: ATP + a protein = ADP + a phosphoprotein. This reaction is activated in the presence of diacylglycerol and calcium.

Genes annotated directly (2):
- Prkca (protein kinase C, alpha): enables, IDA PMID:18972403; IDA PMID:9046017; IDA PMID:9705215; IEA; 1 more
- Prkcg (protein kinase C, gamma): enables, IDA PMID:18972403; IEA; ISO

Genes annotated directly: enables, ISO (4):
- Prkcb (protein kinase C, beta)
- Prkcz (protein kinase C, zeta)
- Prkce (protein kinase C, epsilon)
- Prkcd (protein kinase C, delta)

Identifier: GO:0004698
Synonyms: calcium-dependent PKC activity; conventional protein kinase C activity
Parent terms: is a diacylglycerol-dependent serine/threonine kinase activity; is a calcium-dependent protein serine/threonine kinase activity
